Organism: Homo sapiens
Source: DGIdb

Targets (20):
- HRAS (HRas proto-oncogene, GTPase): JAX-CKB
- AKT1S1 (AKT1 substrate 1): inhibitor; MyCancerGenome
- MAPKAP1 (MAPK associated protein 1): inhibitor; MyCancerGenome
- PTEN (phosphatase and tensin homolog): JAX-CKB
- MLST8 (MTOR associated protein MLST8): inhibitor; MyCancerGenome
- PIK3CA (phosphatidylinositol-4,5-bisphosphate 3-kinase catalytic subunit alpha): inhibitor; GuideToPharmacology, JAX-CKB
- MTOR (mechanistic target of rapamycin kinase): inhibitor; ChEMBL, GuideToPharmacology, MyCancerGenome, TTD
- RPTOR (regulatory associated protein of MTOR complex 1): inhibitor; MyCancerGenome
- TP53 (tumor protein p53): JAX-CKB
- BRAF (B-Raf proto-oncogene, serine/threonine kinase): JAX-CKB
- NFE2L2 (NFE2 like bZIP transcription factor 2): CIViC
- RICTOR (RPTOR independent companion of MTOR complex 2): inhibitor; MyCancerGenome
- PIK3CD (phosphatidylinositol-4,5-bisphosphate 3-kinase catalytic subunit delta): inhibitor; GuideToPharmacology
- KEAP1 (kelch like ECH associated protein 1): JAX-CKB
- CDKN2A (cyclin dependent kinase inhibitor 2A): JAX-CKB
- CRTC1 (CREB regulated transcription coactivator 1): TdgClinicalTrial
- PIK3CG (phosphatidylinositol-4,5-bisphosphate 3-kinase catalytic subunit gamma): inhibitor; GuideToPharmacology
- DEPTOR (DEP domain containing MTOR interacting protein): inhibitor; MyCancerGenome
- RET (ret proto-oncogene): CIViC
- CRTC2 (CREB regulated transcription coactivator 2): TdgClinicalTrial

Compound: SAPANISERTIB
